Organism: Caenorhabditis elegans
Source: Gene Ontology annotations
Aspect: biological process
Evidence codes: IMP mutant phenotype

Genes annotated directly (2):
- bbs-8 (Tetratricopeptide repeat protein 8): involved in, IMP (has input rab-28) PMID:27930654
- che-11 (WD_REPEATS_REGION domain-containing protein): involved in, IMP PMID:27930654

GO term: positive regulation of intraciliary retrograde transport
Any process that activates or increases the frequency, rate or extent of intraciliary retrograde transport.
Identifier: GO:1905801
Synonyms: positive regulation of intraflagellar retrograde transport; up regulation of intraciliary retrograde transport; up regulation of intraflagellar retrograde transport; up-regulation of intraciliary retrograde transport; up-regulation of intraflagellar retrograde transport; upregulation of intraciliary retrograde transport
Parent terms: is a positive regulation of intracellular transport; is a regulation of intraciliary retrograde transport
Regulates: positively regulates intraciliary retrograde transport
